GO term: inositol-3,4,6-trisphosphate 1-kinase activity
Species: Homo sapiens
Database: Gene Ontology annotations
Description: Catalysis of the reaction: 1D-myo-inositol 3,4,6-trisphosphate + ATP = 1D-myo-inositol 1,3,4,6-tetrakisphosphate + ADP + H+.
Identifier: GO:0052835
Synonyms: inositol 3,4,6-trisphosphate 1-kinase activity
Parent terms: is a inositol trisphosphate kinase activity
Aspect: molecular function
Evidence codes: EXP inferred from experiment; IEA electronic annotation

Genes annotated directly (1):
- ITPK1 (inositol-tetrakisphosphate 1-kinase): enables, EXP PMID:17616525; IEA
